Organism: Rattus norvegicus
Source: Alliance of Genome Resources disease annotations
Evidence codes: IEA electronic annotation

Associated genes (1):
- Ano6 (anoctamin 6): implicated via orthology, IEA based on ANO6 (Hsa)

Disease: Scott syndrome
A blood coagulation disease characterized by autosomal recessive inheritance of hemorrhagic episodes due to impaired platelet coagulant activity that has material basis in homozygous mutation in the TMEM16F gene on chromosome 12q12.
Identifier: DOID:0111052
Synonyms: ANO6-RELATED CONDITION; BDPLT7; bleeding abnormality due to deficiency of platelet biding of factor X; familial prothrombin consumption inhibitor; familial prothrombin conversion defect; platelet-type bleeding disorder 7
Parent terms: is a syndrome; is a Inherited Blood Coagulation Disease
